microRNA set: NFAT protein binding (GO:0051525)
Species: Rattus norvegicus
Database: miEAA, GO Annotations indirect mature

microRNAs (4):
rno-miR-1-3p, rno-miR-24-3p, rno-miR-27a-3p, rno-miR-350
